GO term: Roundabout signaling pathway
Species: Macaca mulatta
Database: Gene Ontology annotations
Description: The series of molecular signals initiated by a SLIT protein binding to a Roundabout (ROBO) family receptor on the surface of a target cell, and ending with the regulation of a downstream cellular process, e.g. transcription.
Identifier: GO:0035385
Synonyms: ROBO signaling pathway; ROBO/SLIT signaling pathway; Roundabout signalling pathway
Parent terms: is a cell surface receptor signaling pathway
Aspect: biological process
Evidence codes: IEA electronic annotation

Genes annotated directly: involved in, IEA (4):
ROBO1, RHOA, SLIT3, SLIT2
